CFAP100 (Homo sapiens): relations recorded in curated interaction databases

CFAP100 interacts with CASP6 (IntAct) [PMID 32814053]; CCK (IntAct) [PMID 32814053]; DNAJB6 (IntAct) [PMID 32814053]; DR1 (IntAct) [PMID 32814053]; EPB41 (IntAct) [PMID 32814053]; FGFR3 (IntAct) [PMID 32814053]; GTF3C3 (IntAct) [PMID 32814053]; H2BC9 (IntAct/BioGRID) [PMID 30021884]; HRAS (IntAct) [PMID 32814053]; KDM1A (IntAct/BioGRID) [PMID 23455924]; KIF1B (IntAct) [PMID 32814053]; NEFL (IntAct) [PMID 32814053]; NUPR1 (IntAct) [PMID 32814053]; P4HB (IntAct) [PMID 32814053]; PRPF40A (IntAct) [PMID 32814053]; RAN (IntAct) [PMID 32814053]; RHOU (BioGRID) [PMID 26598620]; RIGI (BioGRID) [PMID 32513696]; SPRED1 (IntAct) [PMID 32814053]; SUV39H1 (IntAct/BioGRID) [PMID 23455924]; SUV39H2 (IntAct/BioGRID) [PMID 23455924]; SYCE1 (IntAct/BioGRID) [PMID 32296183]; TARDBP (IntAct) [PMID 32814053]; TRIM54 (BioGRID) [PMID 31391242]; TTR (IntAct) [PMID 32814053].
CFAP100 interacts with UBQLN1 (IntAct) [PMID 32814053]; WFS1 (IntAct) [PMID 32814053].